Organism: Homo sapiens
Source: Harmonizome dataset InterPro Predicted Protein Domain Annotations
Set type: protein domain
Association: protein-protein domain associations by sequence similarity to domain signatures
Measurement: association by computational motif search

Genes (36):
AASDH, AHCTF1, ARHGAP27, BBS1, CFAP251, CFAP52, CFAP57, EIF2AK3, EMC1, EML1, EML2, EML3, EML4, EML5, EML6, ERN1, ERN2, FAM234A, FAM234B, FBXW8, GEMIN5, LOC102724159, MLST8, NWD1, PREB,
TBL1X, WDR17, WDR27, WDR62, WDR7, WDR75, WDR86, WDR87, WDR88, WDR90, WDSUB1

Gene set: Quinonprotein alcohol dehydrogenase-like superfamily
Link: https://www.ebi.ac.uk/interpro/entry/IPR011047
